abnormal abducens nerve morphology
Rattus norvegicus, Rat Genome Database, Mammalian Phenotype annotations

any structural anomaly of the sixth cranial nerve, which originates in the abducens nucleus of the pons and sends motor fibers to the lateral rectus muscles of the eye

Identifier: MP:0001070
Synonyms: abnormal CN-VI morphology
Parent terms: is a abnormal cranial nerve morphology

Genes whose perturbation gives this phenotype (1):
- Pax6 (paired box 6): PMID:9247338
